# GO0001701 in utero embryonic development

Organism: Homo sapiens
Source: miEAA, miRWalk GO mature

microRNAs (191):
hsa-miR-488-5p, hsa-miR-32-5p, hsa-miR-424-5p, hsa-miR-218-5p, hsa-miR-1296-5p, hsa-miR-1226-3p, hsa-miR-194-5p, hsa-miR-532-3p, hsa-miR-421, hsa-miR-93-5p, hsa-miR-429, hsa-miR-27b-3p, hsa-miR-106b-5p, hsa-miR-142-3p, hsa-miR-200b-3p, hsa-miR-130a-3p, hsa-miR-93-3p, hsa-miR-150-5p, hsa-miR-191-5p, hsa-let-7c, hsa-miR-182-5p, hsa-miR-9-5p, hsa-miR-25-3p, hsa-let-7a-5p, hsa-miR-18b-5p,
hsa-miR-34b-3p, hsa-miR-18a-5p, hsa-miR-302b-3p, hsa-miR-145-5p, hsa-miR-19b-1-5p, hsa-miR-361-5p, hsa-miR-22-3p, hsa-miR-520g-3p, hsa-miR-1285-3p, hsa-miR-1307-3p, hsa-miR-373-3p, hsa-miR-148b-3p, hsa-miR-21-5p, hsa-let-7b-5p, hsa-miR-1236-3p, hsa-miR-193b-3p, hsa-miR-19a-3p, hsa-miR-16-5p, hsa-miR-199b-5p, hsa-miR-92b-3p, hsa-miR-15b-5p, hsa-miR-1292-5p, hsa-miR-17-5p, hsa-miR-26a-5p, hsa-miR-769-5p,
hsa-miR-195-5p, hsa-miR-149-5p, hsa-miR-30a-5p, hsa-miR-9-3p, hsa-miR-181d-5p, hsa-miR-92a-3p, hsa-miR-524-5p, hsa-miR-320a-3p, hsa-miR-125a-5p, hsa-miR-652-3p, hsa-miR-146a-5p, hsa-miR-185-5p, hsa-let-7d-5p, hsa-miR-181c-5p, hsa-miR-30c-2-3p, hsa-miR-181b-5p, hsa-miR-210-3p, hsa-miR-124-3p, hsa-miR-214-3p, hsa-miR-133a-3p, hsa-miR-200c-3p, hsa-miR-1260b, hsa-miR-183-5p, hsa-miR-423-3p, hsa-miR-106b-3p,
hsa-miR-26b-5p, hsa-miR-141-3p, hsa-miR-200a-3p, hsa-miR-1-3p, hsa-miR-615-3p, hsa-miR-18a-3p, hsa-miR-608, hsa-miR-34a-5p, hsa-miR-605-5p, hsa-miR-877-3p, hsa-miR-98-5p, hsa-miR-155-5p, hsa-miR-499a-5p, hsa-miR-193a-3p, hsa-miR-940, hsa-miR-330-3p, hsa-miR-378a-3p, hsa-miR-328-3p, hsa-miR-27a-3p, hsa-miR-500a-5p, hsa-miR-484, hsa-miR-215-5p, hsa-miR-302d-3p, hsa-miR-301a-3p, hsa-let-7a-3p,
hsa-miR-125b-5p, hsa-miR-196a-5p, hsa-miR-206, hsa-miR-19b-3p, hsa-miR-30d-5p, hsa-miR-1301-3p, hsa-miR-744-5p, hsa-miR-423-5p, hsa-miR-222-3p, hsa-miR-483-3p, hsa-miR-23a-3p, hsa-miR-326, hsa-miR-494-3p, hsa-miR-372-3p, hsa-miR-197-3p, hsa-miR-192-5p, hsa-let-7g-5p, hsa-miR-485-5p, hsa-miR-590-5p, hsa-miR-744-3p, hsa-miR-375-3p, hsa-miR-320c, hsa-miR-148a-3p, hsa-miR-15a-5p, hsa-miR-132-3p,
hsa-miR-126-3p, hsa-miR-491-5p, hsa-miR-30b-5p, hsa-miR-324-5p, hsa-miR-107, hsa-miR-1229-3p, hsa-miR-31-5p, hsa-miR-137-3p, hsa-miR-20b-5p, hsa-miR-221-3p, hsa-miR-204-5p, hsa-miR-29a-3p, hsa-miR-130b-3p, hsa-miR-29c-3p, hsa-miR-24-3p, hsa-miR-454-3p, hsa-let-7f-5p, hsa-let-7c-5p, hsa-miR-20a-5p, hsa-miR-23b-3p, hsa-miR-331-3p, hsa-miR-133b, hsa-miR-33a-5p, hsa-let-7e-5p, hsa-miR-205-5p,
hsa-miR-296-3p, hsa-miR-339-5p, hsa-miR-7-5p, hsa-miR-30e-5p, hsa-miR-1914-3p, hsa-miR-134-5p, hsa-miR-455-3p, hsa-miR-520h, hsa-miR-203a-3p, hsa-miR-128-3p, hsa-miR-10b-5p, hsa-miR-224-5p, hsa-miR-199a-5p, hsa-miR-101-3p, hsa-miR-29b-3p, hsa-miR-103a-3p, hsa-miR-342-3p, hsa-mir-491, hsa-miR-186-5p, hsa-miR-100-5p, hsa-miR-147a, hsa-miR-769-3p, hsa-miR-935, hsa-miR-503-5p, hsa-miR-106a-5p,
hsa-miR-122-5p, hsa-miR-877-5p, hsa-miR-338-3p, hsa-miR-324-3p, hsa-miR-181a-5p, hsa-miR-340-5p, hsa-miR-612, hsa-miR-505-3p, hsa-miR-504-5p, hsa-miR-34b-5p, hsa-miR-380-5p, hsa-miR-140-3p, hsa-miR-383-5p, hsa-miR-10a-5p, hsa-miR-140-5p, hsa-miR-335-5p
